SIX3 (SIX homeobox 3)
Homo sapiens, ChEA3 tissue library, heart

Content: genes co-expressed with the factor in samples of this tissue

Co-expressed genes (300):
RP11-365F18.3, SFT2D3, RP11-354K4.1, RP11-1099M24.7, TRMT10A, CELF4, CCNK, NUTM2HP, AL928654.7, RP11-358L22.2, CETN3, RHOXF2B, EXPH5, ZNF830, RP11-113I24.1, HES1, RPS3AP46, CTD-2062F14.2, GPR85, CPN1, TPM3P7, DNAJB5P1, METTL14, SNHG33, SLC60A2P1,
MARVELD2, PDGFA, PSG2, HTATSF1P1, CHST5, SLC24A2, RP11-628J14.1, SPATA1, RPP30, CCDC59, DBF4P1, LINGO2, SLU7, FBXO36, PCDHA5, PCNX2, RAD51AP2, RP11-603J24.9, C14orf119, CCDC90B, H2BW2, EMX2, POP4, CCDC163, NDUFA2,
FDXACB1, RPL21P8, CDKL1, RBM14-RBM4, UBTFL11, RP11-43P5.1, RP11-38O23.4, RP11-154D6.2, RP11-114H7.1, RP11-325P15.2, TRIML2, RP11-460G11.2, AC004386.4, GPR35, RP11-483G21.3, SDR42E2, RNF43, C4orf33, CTD-2192J16.24, MRPS14, RP11-540D14.8, UBTFL9, RASSF6, HIGD2B, TNFSF13B,
RPL7AP64, DNAJC17, ZCCHC9, PMS2P2, TTLL9, ANKUB1, RPL23A, RBX1, PAPOLG, U91328.2, EIF1AX, AC104389.1, TUBA5P, CCT6B, RPL7AP60, EAPP, ABCG5, HSD17B7, ST20-MTHFS, ELL2P1, HNRNPA1P12, CXorf65, ALOX12P1, SUPT20HL2, ZFAND1,
ETV2, RP11-792A8.1, RP4-613B23.5, RP11-277P12.6, RP11-108F13.2, TLE4, ZSCAN23, CIMAP3, RP11-618P17.4, PABIR3, CCNJP1, CCDC134, RP11-497H16.8, AC006033.22, HNRNPA1P73, PLAG1, TIMM9P3, GMCL1P2, C18orf32, SDHCP1, CD3G, KLHL35, TAF12, PPM1N, OR52W1,
CTD-2544L4.1, ACRV1, GPS2P2, ISCA2P1, RPS29, KB-67B5.12, DSCAM, BEX5, UBE2MP1, RP11-751K21.1, UBTFL3, SMIM11B, NAP1L1P2, IGKV3D-15, MTHFD2P1, PGAM1P3, FBXO47, RLN1, GBP1P1, RFESD, RP11-382B18.3, SYT14, RPS7P4, RP11-688H10.1, UBTFL6,
CT476828.20, LNP1, ACTG1P24, RPL10P5, DKC1, CTD-2006C1.10, RP11-403I13.10, C12orf57, CCDC152, ASS1P2, SLC9B1, KRT10-AS1, RPL31, TMEM239, UBAP2, PMS2P7, GUCY1B2, IL23A, ZBED8, UBQLN3, MDGA2, CLIC4P1, TNIP3, H2BC15, PXT1,
ACTL10, CTD-2102P23.1, NEK8, CNNM2, TMEM253, CRHBP, GAPDHP68, PLA2G12AP1, C10orf62, RANBP1, EIF4A2, CTC-454I21.3, RPL24P7, RP11-181D18.4, TMEM78, TMPRSS13, AC074367.1, RPL17-C18orf32, RP11-193H5.8, GATA3, SHF, AC104389.2, DBP, RP11-293B7.1, RP11-449L13.2,
TMEM223, TMEM185AP1, SLC46A2, RP11-350G24.2, SEMA4A, RPA3, CSKMT, RNF39, RP11-677N16.1, RPL22, RP11-480G7.2, PMS2CL, UST, ERN2, LDLRAD2, OARD1, AC003682.17, P2RY12, ANKRD34A, TTC39C, HMGN1P14, OTX2, CTC-360J11.4, HSD17B7P2, AC003973.1,
AC003002.6, CDNF, RMND5B, FAM133DP, RBMX, SLC35G6, GDF9, MED31, PRDX3P4, SNHG32, SMIM17, KCNH8, CHST8, IWS1, CLEC1B, HNF1B, MTCO3P11, EME1, CCAR1, CFHR2, PROSER2, XRCC6P2, RP11-292B8.2, NOP58, CDPF1,
ABCB5, RP11-665C16.1, GCC1, CCDC142, RAB3C, HOXD1, AL590762.11, HMGN1P38, GS1-309P15.4, AC010522.1, THG1L, ZNF890P, CMTM7, EPHA6, CNR2, AP000568.2, RPL12P12, AGPAT4, FIMP1, PUS1, RPL34, SPRTN, RPL7P9, CTC-359D24.3, RP11-162A23.5,
RP11-1275J23.3, CDADC1, H2BC6, C17orf67, CHUK, RPL21P134, RPS4XP6, SS18L2, TMEM60, C11orf91, PITX1, RPS6KA6, COX7C, KLLN, NAP1L5, RP11-112J1.1, RP11-572F4.1, P2RY13, ATP6V1C2, PTPRR, TMEM92, IL5RA, ARL6IP6, NXNL1, CTD-2554C21.1
